# ZBTB7A (zinc finger and BTB domain containing 7A)

Organism: Homo sapiens
Source: ChEA3, ReMap ChIP-seq library
Content: genes near the strongest ChIP-seq peaks of the factor, merged over experiments

Putative targets (1453):
FAM174C, CIRBP-AS1, EFNA2, CIRBP, MIDN, ATP5F1D, FBXL16, MIR200B, MIR200A, MIR429, METRN, WDR18, CBARP, GRIN3B, TTLL10, ANTKMT, WDR24, TMEM259, RNU6-2, CNN2, TTLL10-AS1, OGFR-AS1, OGFR, COL9A3, C19orf25,
ABCA7, HAGHL, CCDC78, JMJD8, CD151, LCNL1, PRTN3, SLC34A3, PTGDS, CRACR2B, RNF224, ELANE, MIR126, PIM3, SECTM1, CYSRT1, EGFL7, MRGBP, POLR2L, ARID3A, PRR35, TSPAN4, STUB1, ONECUT3, MIR6821,
AGPAT2, RNF208, MKNK2, CFD, APC2, PIGQ, NHLRC4, PAXX, LINC02692, BTBD2, PNPLA2, REEP6, PCSK4, LINC01977, KLF16, LINC01342, MIR5189, AGRN, AZU1, DVL1, ARHGAP45, FGFR3, TNFRSF18, KISS1R, MIR6808,
TCEA2, SOX18, TUBB4B, PLPPR3, MIR4740, RHBDL1, CLIC3, TPGS1, CD7, R3HDM4, SNORA52, ISG15, RPS15, REXO1, MISP, TNFRSF4, HES4, PIDD1, RPLP2, ZFPM1, TAS1R3, DIPK1B, CIAO3, MIR3187, HCN2,
BAHCC1, JSRP1, LAMA5, OAZ1, CBX4, PEAK3, SNORA17A, CPTP, INTS11, SNHG7, RNF223, MXRA8, MADCAM1, GPX4, MSLN, CIMIP2A, RHOT2, POLR2E, MED16, RNU6-9, LINGO3, SDF4, B3GALT6, MIR4745, MIR6813,
PLXNB2, SLC25A22, MIR662, TBX1, CXXC5-AS1, PKP3, MIR6727, PANO1, LFNG, FGFRL1, PTK6, GREP1, ACAP3, PTBP1, BSG, PUSL1, SIGIRR, C1QTNF12, RGS19, SRMS, STPG3, NDOR1, TMEM203, OPRL1, FNDC11,
LINC01836, C1QTNF8, NRARP, CBX8, PERM1, LAMA5-AS1, TPRN, CDC34, MIR3186, CXXC5, GP1BB, NHERF2, TMEM59L, DAZAP1, CRLF1, STPG3-AS1, PKMYT1, PALM, LCN10, PLEKHN1, MSLNL, IL11, NOXA1, EXD3, JAG2,
MIR3176, NUDT14, TCF3, MIR661, CEND1, SSBP4, KLHL17, TMEM250, TNRC18, NELFB, NOC2L, ADAP1, CLDN9, GAMT, ABHD17A, LINC02908, CRIP1, RPS21, RN7SL219P, ABCA2, MIR6722, NANOS3, TMEM190, ZBTB7A, ADAMTSL5,
TEX19, CHTF18, TGFBR3L, JUNB, EPHA2, MAPK11, RPUSD1, TTYH3, GARIN5B, SBNO2, LKAAEAR1, TEDC1, MIR4321, FUT7, LCN6, NPW, ZNF598, MIR4492, PRDX2, TLE2, MAP2K7, PIEZO1, TNFRSF12A, MAFK, UPK2,
TNFRSF14, PPP1R14B, RASSF7, TMEM105, BCL9L, AMH, LMNTD2, LRRC45, PLCB3, GZMM, CLDN6, PPDPF, MIR5684, SNAPC2, CENPX, STK11, PYCR1, GPSM1, SSTR5, SSTR5-AS1, ENTPD8, TNFRSF14-AS1, NACC2, GPT, MYADML2,
PGAP6, HES5, MIR6726, SEPTIN5, LCN12, LINC01451, MILIP, MAFG, ZNF628, RNASEH2A, MIR4648, C1orf159, FKBP2, FAAP20, TMEM184A, NOTUM, NOTCH1, RHOF, NALT1, MIR4674, WDR90, TLE5, MRPL28, THOC6, LINC01089,
NPDC1, FSTL3, HCFC1R1, SETD1B, PRSS57, SCNN1D, AURKAIP1, CRIP2, MIR4722, PAQR4, RAC3, LINC00659, ISOC2, GPR137, KIFC2, AHDC1, ZFTRAF1, FOXH1, SLC33A2, COX19, SSNA1, PLEC, ANAPC2, RAB40C, PPP1R16A,
RNF126, MIR23A, LINC01786, ISYNA1, NAT14, MIR27A, UBE2J2, MIR24-2, ASIC4, PANK4, VPS28, CYP2W1, COX6B2, ERCC1, REX1BD, LINC02870, MAFA-AS1, MIR210, CTU2, RNF166, SLC26A1, PPM1N, MIR210HG, MIR6893, PNMT,
TONSL-AS1, POLRMT, FGF22, VASN, TOR4A, AKT1, LRRC56, ZNF469, FASN, ENTPD2, PLK5, HRAS, TCAP, LCN8, MIR181C, SSC5D, CTXN1, LINC01971, NME4, GRIFIN, MIR181D, DOK7, RARA-AS1, MAPK12, SIRT7,
C20orf204, DCXR, TONSL, FOSB, LTBP3, LRRC8E, SLC16A3, SAMD11, MCRIP1, PAM16, TMEM238, ZBTB42, RTN2, MIR1199, MIR4758, SLC39A4, MICALL2, MIR1250, MIR1909, MISP3, RN7SL688P, VEGFB, MIR5587, TMEM278, GPR108,
MIR6791, TRIP10, TRAF7, GATD1, SMIM24, MIR4761, MIR3065, SNHG19, PPP1R27, B4GALNT4, CASKIN1, RNA5SP463, SNORD60, DEAF1, MIR3621, MIR657, TBC1D10C, RNU6-1238P, RPL28, MIR7114, LRRC26, MIR6787, ASPSCR1, SNAI3, SEMA6B,
IGF2-AS, LYL1, ANKRD65, CTDSP1, CIMAP1D, METRNL, TMEM210, DBP, KREMEN2, IGF2, ATP8B3, C19orf67, C8G, GNG13, DNLZ, BAD, DLL4, CPSF1, SKI, RPL18, SPHK2, DUS1L, LINC01770, LRRC25, CARNS1,
MIR4673, C3, VWA1, MIR483, MIR26B, FBXW5, RECQL4, PGAP3, MVD, SNAI3-AS1, RFNG, LRRC14, SACK1E, ZNRD2-DT, ZNRD2, GPS1, GLIS2-AS1, LINC01970, ERBB2, CYBA, NFIC, CACNA1H, SLC2A4RG, PCYT2, DNAJC4,
PHRF1, MCRIP2, FAM89B, CLCF1, SAMD1, DECR2, LRG1, PIP5K1C, LIME1, INF2, TSC2, METTL26, MROH6, HOXB6, HOXB3, SAP25, ACTG1, CDH15, NTHL1, TJP3, MLST8, MIR6805, LINC00482, LCN15, KCNK4,
PPP1CA, IFITM1, NAPRT, MIR6849, MIR1234, HOXB8, SLC67A1-AS, GIGYF1, MIRLET7A3, NDUFS7, SYNGR3, IFITM2, PALM3, ID1, SLC49A3, TMEM198, PSD2-AS1, SLC67A1, CATSPERZ, CHPF, MIR4763, TRMT1, MIRLET7B, NACC1, GCGR,
GATA5, CDT1, MIR3193, BRICD5, ESRRA, PSMG3-AS1, ATP5ME, FIBP, FBXO24, EHBP1L1, EEF1A2, CCDC85B, GNB2, LRCH4, PRMT1, SHMT2, HOXB5, NPB, UTS2R, SPACA4, RN7SL838P, DGAT1, DMTN, DENND6B, MYL5,
APOE, TRABD, IDUA, LTBP4, APOC1, COL18A1-AS1, DGKQ, IFITM5, SCRT1, HGFAC, PRAP1, IRF3, PGP, C20orf181, BAIAP3, TALDO1, PLIN5, CABLES2, TRMT112, PRDX5, MIR6777, MIR33B, CALY, GLIS2, RPS6KB2,
SPACDR, BCL2L12, PSMG3, VASP, TRIM41, GMPPA, SPIB, MIR4638, MIR6848, INS-IGF2, ACTB, INS, CDK5, MRPL20, ZBTB7B, DBN1, GIPC3, TRPT1, TMEM151A, STARD3, PTOV1-AS2, PPP1R9B, FSCN2, TRIM7, COL18A1-AS2,
VGF, GRIN1, RNU6-236P, CTSW, UCKL1, ANO9, TBXA2R, CACTIN-AS1, SLC4A2, RN7SL657P, ASPNAT, NUDT22, NR2F6, PRR25, MBD3, BICDL2, PLEKHJ1, COXFA4L2, MFSD12, MIR5088, YIF1A, ZNF512B, CCNL2, SAPCD2, PANX2,
PRR36, LENEP, PHPT1, PVALEF, ATP6V0C, HMG20B, MEX3D, GFER, NOXO1, MAMDC4, ADSS1, MIR939, MAFA, COL18A1, SEMA3F-AS1, HOXC-AS1, LMTK1, IFITM3, SCAMP4, CA11, RN7SL477P, ADAT3, MIR4653, LINC00315, UBE2I,
MIR4710, FASTK, HOXC-AS2, WFIKKN1, FUOM, MIR3619, DMPK, FGF17, TIGD5, MIEN1, PDGFB, SEMA3F, NDUFS8, MIR3132, SF3A2, GRB7, RPS6KB2-AS1, LINC02138, EFEMP2, HDAC10, HOXC9, HOXB4, MIR8085, MIR1286, LRRC24,
WBP2, MIR4728, MLLT6, MIR10A, AJM1, NSMF, UCKL1-AS1, AP1S1, TNFRSF25, MIR7113, GADD45B, EFNA3, TMUB1, CCDC187, HELZ2, MIR4691, MIR6765, ALYREF, CDC37, PDE4A, MIR6789, MIR4749, BAIAP2-DT, BAIAP2, EEF1D,
LINC00316, PCOLCE, NXPH4, MYBPC2, IRF2BP1, MYRF, BCL3, FLAD1, MIR6883, ERF, ZBTB46, CAPN15, TSC22D4, ANAPC11, CDKN1C, PTPRCAP, PPP1R1B, PER1, IER2, STX10, TBX6, TBC1D17, SIX5, MIR4726, LINC00235,
C8orf82, MIR196A2, CD248, CCDC88B, ARHGDIA, PCOLCE-AS1, HOXB9, KMT5C, LIF, AGAP3, RGL2, SLC22A31, FOSL1, LINC01962, CCDC188, TRIM47, MIR4734, ZFP36, PGGHG, GRINA, GNAT1, CCDC57, CIC, TACC3, MIR7155,
PNKP, HOXC6, NICOL1, MIR4252, TCIRG1, NELFA, AKT1S1, MIR4530, RHPN1, TMEM129, HOXC8, UAP1L1, AMDHD2, CISD3, MIR3188, PTP4A3, ABHD14A-ACY1, DM1-AS, PPP4C, OCEL1, JUND, ABHD16B, AGAP2, NOL4L-DT, AGPAT1,
RNF5, PCBP4, RHPN1-AS1, SERPINE1, P4HB, HEXIM1, EXOC3L4, ZFP36L2, TOMM40, CNIH2, SAMD14, RNU7-1, MIR6833, TNNI3, CBLC, C12orf57, IL17C, HES7, PTOV1-AS1, RNA5SP440, PTPN6, NAT16, UQCC4, PFN1, E4F1,
AGER, ASIC3, EFNA4, DOHH, MARCHF9, TNNT1, EDF1, PWWP2B, MIR4258, SELENOO, GSDMD, AXIN1, HSF1, MIR1227, BOP1, MIR6721, ACY1, ABHD14A, ABHD14B, FSCN1, ANO8, GTPBP3, ADM5, SH3BP2, SPATA2L,
ENO3, LINC01126, SPAG7, CKS1B, ST6GALNAC4, SGCA, PLEKHG2, LMNA, PDLIM2, CLCNKB, CDK4, AIF1L, SHC1, ICAM5, RNU6-993P, PTOV1, RN7SKP239, PBX2, UQCR11, TSPAN31, ALG12, HOXB-AS4, CORO1B, NOL4L, MPV17L2,
ESPN, MAST1, HSP90AB1, HES2, MIR22HG, OSM, MEX3A, PRRT2, ARVCF, HRC, DMWD, MIR6834, TBL3, IL40, YPEL3, NYAP1, WDR81, TANGO2, UNKL, NES, WDR46, PRCD, RAB3A, MIR3189, CRELD2,
ARFRP1, PFDN6, TAPBP, GIT1, MIR5093, ZGPAT, CDC42BPG, PIP5KL1, MIR6864, MAZ, TUBGCP6, VAMP2, NOL3, TH, CFL1, SLC52A2, ST6GALNAC6, FMNL1, SHISA7, EGFL8, RNU6-1223P, SIVA1, MIR6865, CATSPERQ, CARD9,
SPPL2B, LSM7, GRN, HSF4, SNORA78, SNHG9, PLCD3, RPS2, NDUFB10, ALDH3B1, SNORA10, APRT, SNORA64, RNF151, PRR7-AS1, RPL19, TEKTIP1, CACNB1, ICAM4, TMC6, RPL3L, RTBDN, ANKRD13B, MIR4309, PTGER1,
ZGLP1, ALDOA, HOXC-AS3, RNA5SP468, SLC11A1, ACBD4, MIR5787, MIR6873, SLC38A3, SAMD10, SBK3, FBRSL1, LINC01775, CPT1C, PDLIM7, UNC13D, DNAAF3, CCDC106, PTDSS2, FZR1, HOXC10, RN7SL155P, ACTL6B, FBXL15, SEMA3B-AS1,
POP7, PSD, GNAI2, SEMA3B, ARHGEF19-AS1, MIR4686, TMEM80, IFI30, SERTAD1, MOSPD3, VPS9D1-AS1, LINC00963, FIBCD1, MIR22, SLC39A7, MIR1181, LINC00677, AMZ1, TMC8, RXRB, RNY4P10, TPD52L2, SBK2, LZTR1, ANKRD13D,
MIR202HG, MIR202, TRPM4, PRR7, CCDC154, PAGR1, TNFAIP2, DPM2, NEU4, IQCN, HSPB7, SHKBP1, PCGF3, RARA, CLCNKA, MIR4292, FNDC10, LENG8-AS1, PDCD1, PLIN4, LENG8, ZFP36L1, ZNF581, ZNF580, PRKCZ-AS1,
PDGFA, PPFIA3, ZNF865, HSD17B8, ZBTB22, C19orf73, MIR6815, KCNH2, MTSS2, MIR6757, PRPF6, ALOXE3, POLD4, SLC25A39, MIR196A1, RAB26, FBXL6, GLI4, NR1D1, MMP25, COL6A1, MSRB1, MAN1B1-DT, DPP7, GRIN2C,
MAN1B1, ZNF213-AS1, HOXC4, FDX2, EPS8L2, KCNN1, ELFN1, MIR301B, MIR130B, MUC5B, NR1H2, TRADD, GPSM3, SLC29A1, LINC02323, COL11A2, MUS81, CABP4, FIZ1, RN7SL619P, LINC00896, GPR152, FBXL8, VESTAR, MIR6752,
LMNB2, GSK3A, TNFRSF6B, CBX2, TSR3, GNPTG, HEXIM2, MIR6753, BBC3, NCOR2, CACTIN, DDAH2, ZNF784, HOXB7, MAP3K6, AIP, MIR4647, ZNF524, VIL1, GPR20, SMAD7, TBC1D24, SLC17A7, IRF7, PLPPR2,
GNA11, CLIC1, MIR6872, KCNC3, MIR6088, LENG9, MSH5, NAB2, ADAM15, KDM6B, SNORD83B, MSH5-SAPCD1, MIB2, TMEM141, NEUROD2, BCOR, FBXO6, SREBF1, TMEM134, STMN3, RTEL1, NEAT1, SERPINF2, CMIP, FDXR,
INTS1, GADD45GIP1, MIR6835, ALDH16A1, MIR219A1, NOS3, RGS11, RTEL1-TNFRSF6B, PRX, PPT2-EGFL8, REEP4, PIH1D1, PHLDA2, MINCR, MEGF6, NEMP1, UBA52, MPND, UNC93B1, HMGA1, MYPOP, GIPC1, TMEM205, SLC25A11, RAB1B,
TEAD3, PTMA, RAB3D, PPT2, TNFRSF13C, MIR199B, SNORD83A, TLCD2, MOGAT3, VENTX, GSE1, MIR647, ABHD8, STAP2, HSPG2, RNF167, MIR3154, JUP, MIR378I, AIFM3, PYCR3, MYMX, RPL29, RING1, PRRT1,
MAP3K14-AS1, MIR6775, PRR19, DDA1, UBTF, HR, KANK3, DAND5, MATCAP1, RALGDS, SDF2L1, ZNF579, SYNGAP1, SCYL1, CEMP1, SHC2, LY6G6C, ADCK5, PRKCG, MVP, SCX, CCDC159, MIR200CHG, RN7SKP175, SLC35B2,
PAFAH1B3, TMEM150B, ZNF213, SEPTIN9, LINC02166, CUTA, MIR3944, NAGLU, HSPB1, RTP5, LINC00304, CCDC183, TMEM52, RNU6-384P, RBBP8NL, NTN3, LIN7B, CUEDC2, MBLAC1, MIR3178, ZC3H3, LIF-AS1, THAP7-AS1, MIR200C, SCAF1,
TAF6, CNPY4, ADM2, CALML6, DCST1-AS1, DUSP9, LINC02139, MIR1914, USE1, THAP7, TFR2, TXNRD2, CRB2, FLNA, LBHD2, KCNQ1DN, MIR1244-1, MIR4750, LINC00205, LINC02280, EMD, U2AF2, MIR141, LSP1, MIOX,
DPF1, CDHR5, SCARF2, RUNDC3A-AS1, LRP1, POFUT2, TNNI2, ZDHHC8, MPIG6B, TIPE1, ARHGEF16, NRTN, PRSS8, COMT, PPP1R12C, LSMEM2, LCN2, TNS2, DAXX, TLCD3B, ARHGDIG, TMC4, STAC3, MIR6782, QRFP,
TMEM145, SCT, PLEKHA4, FBXO2, VEGFA, TMEM88, KLHL26, MED29, ICAM1, CHAC1, CBFA2T3, PAF1, SLC12A7, RABL6, DDIT4-AS1, MED24, HSD17B1, CCDC183-AS1, CCND1, FAM171A2, CCDC9, CSNK1G2, MIR6846, MGAT3, ZNF48,
PPP1R15A, C8orf58, SNORD43, RRAS, HES3, ECHS1, PITPNM1, PDIA2, SHISA8, MHENCR, CYGB, FBXO44, ARHGEF1, SBF1, MIR7975, PRXL2B, SYT5, PRICKLE3, LINC00336, GMEB2, LY6G6D, SNORD96A, SLC19A1, GLI1, MIR3190,
SMIM29, ZNF276, DNASE1L2, CHMP6, MGAT3-AS1, OPLAH, LY6G6E, LZTS2, STAC2, PPIL2, MIR4298, BTBD19, DDIT4, RAD23A, CSNK1D, B3GALT4, TIMM44, PLP2, ADAM8, P3H4, SERTAD3, FKBP10, DYNLT4, SNORD95, VPS9D1,
SLBP, RASIP1, FOXA3, CARD19, MIR7112, SSH3, SFTPC, RPL3, TUBGCP2, FCN3, PRKACA, RPL10, LGI3, TUBB3, MAD2L2, RN7SL687P, DRAXIN, PYGO2, LINC00163, SEMA4A, ATAD3C, LINC01993, CYB5D1, LINC00165, MEF2B,
GJD3, ATXN7L3, INSRR, EHD1, RPS6KA4, BBLN, SMPD5, RASGRP2, NLRP6, STAT6, KRI1, SLC38A10, PLXND1, PHF23, SNHG16, SH2B3, SYMPK, BCL6B, MIR146B, ZNF696, FES, PFKL, COL8A2, MIR4285, GABARAP,
UTF1, GNA15, MIR4669, MIR497HG, CIZ1, RHBDF2, SNORA77B, CDK2AP2, EML2, C11orf68, ATN1, PSENEN, PHF1, FLT3LG, U2AF1L4, IGFLR1, CDKN2D, ABCB8, IER5L, DRAP1, PEAR1, ATG9B, SNORD1C, GFY, PICSAR,
SCN1B, LY6G6F, ELP5, IFRD2, DVL2, MYL11, SPRED3, MIR3180-5, FAM131C, PTH2, NAA80, BEST2, HYAL3, RARG, GGN, CTDNEP1, MIR1-1HG, TOP1MT, CEBPB, DCST2, MIR497, DCST1, PCGF2, RN7SL836P, SH2B2,
PPP1R35, LENG1, SPEM1, HOXB-AS2, MIR195, CEBPB-AS1, TBC1D10B, DNM1, INHBE, PKD1, P2RX6, LIN37, MIR3196, SPRYD3, MBOAT7, TSEN34, MAMSTR, MYADM, MIR4316, MIR7111, BABAM1, LMTK3, KLHL30, GRIN2D, MALAT1,
HSD17B14, NPAS1, ICMT-DT, DLG4, BMP1, ANKRD9, GDF15, FGF11, CRMA, LAMC3, SNORD118, HDAC5, KDELR1, EPS8L1, S1PR4, MIR4692, CDK10, RIN1, ICMT, SNORA70, MIR324, SCARNA12, NPBWR2, CRABP2, KCNK7,
KCNQ2, UBALD1, FURIN
